Organism: Mus musculus
Source: miEAA, miRTarBase mature

microRNAs (1):
mmu-miR-24-3p

microRNA set: Mcm2
